Organism: Homo sapiens
Source: Harmonizome dataset GO Biological Process Annotations
Set type: biological process
Association: gene-biological process associations from curated gene annotations
Measurement: association by literature curation

Genes (16):
- ADIPOR1 (adiponectin receptor 1)
- AKT2 (AKT serine/threonine kinase 2)
- C1QTNF12 (C1q and TNF related 12)
- C2CD5 (C2 calcium dependent domain containing 5)
- FFAR3 (free fatty acid receptor 3)
- IGF2 (insulin like growth factor 2)
- INS (insulin)
- IRS1 (insulin receptor substrate 1)
- LEP (leptin)
- OSBPL8 (oxysterol binding protein like 8)
- PRKCZ (protein kinase C zeta)
- PTPN11 (protein tyrosine phosphatase non-receptor type 11)
- RARRES2 (retinoic acid receptor responder 2)
- SERPINA12 (serpin family A member 12)
- SIRT1 (sirtuin 1)
- SRC (SRC proto-oncogene, non-receptor tyrosine kinase)

Gene set: positive regulation of cellular response to insulin stimulus
Any process that activates or increases the frequency, rate or extent of cellular response to insulin stimulus. (Gene Ontology, GO_1900078)
Link: http://amigo.geneontology.org/amigo/term/GO:1900078
